# hereditary spastic paraplegia 76

Organism: Caenorhabditis elegans
Source: Alliance of Genome Resources disease annotations
Evidence codes: IEA electronic annotation

A hereditary spastic paraplegia that has material basis in mutation in the CAPN1 gene on chromosome 11q13.

Associated genes (5):
- clp-1 (Calpain clp-1): implicated via orthology, IEA based on CAPN1 (Hsa), CalpB (Dme)
- clp-3 (Calpain catalytic domain-containing protein): implicated via orthology, IEA based on CAPN1 (Hsa), CalpB (Dme)
- clp-4 (Calpain clp-4): implicated via orthology, IEA based on CAPN1 (Hsa), CalpB (Dme)
- clp-6 (Calpain catalytic domain-containing protein): implicated via orthology, IEA based on CAPN1 (Hsa), CalpB (Dme)
- clp-7 (Calpain catalytic domain-containing protein): implicated via orthology, IEA based on CAPN1 (Hsa), CalpB (Dme)

Identifier: DOID:0110821
Synonyms: autosomal recessive hereditary spastic paraplegia-76; autosomal recessive spastic paraplegia 76; autosomal recessive spastic paraplegia type 76; spastic paraplegia-76; SPG76; spinocerebellar ataxia, CAPN1-related
Parent terms: is a autosomal recessive disease; is a hereditary spastic paraplegia
